increased nucleosome occupancy at FLEX element
Schizosaccharomyces pombe, PomBase single-locus phenotype annotations

A cellular process phenotype observed in the vegetative growth phase of the life cycle in which nucleosome occupancy is greater than normal at promoters containing FLEX elements. Nucleosome occupancy measures the tendency for DNA in a given region to be packaged into nucleosomes.

Identifier: FYPO:0006309
Synonyms: increased nucleosome occupancy at FLEX element during vegetative growth
Parent terms: is a abnormal nucleosome positioning at stress response genes

Genes whose perturbation gives this phenotype (1):
- fkh2 (DNA-binding forkhead transcription factor Fkh2): fkh2delta (deletion, Chromatin immunoprecipitation experiment) PMID:26804917
